Organism: Saccharomyces cerevisiae
Source: YeastEnrichr library GO Biological Process 2018
Set type: genes annotated to a Gene Ontology biological process

Genes (21):
CCR4, CHK1, CSM3, DPB2, DUN1, GLC7, MHF1, MHF2, MMS1, MMS22, MMS4, MRC1, MSH2, MSH3, MSH6, POL2, POL3, RTT101, SEN1, SGS1, TOF1

Gene list: DNA-dependent DNA replication maintenance of fidelity (GO:0045005)
